# nuclear receptor-mediated corticosteroid signaling pathway

Organism: Mus musculus
Source: Gene Ontology annotations
Aspect: biological process
Evidence codes: IEA electronic annotation; ISO sequence orthology

A nuclear receptor-mediated signaling pathway initiated by a corticosteroid binding to an intracellular receptor of the nuclear receptor protein family, and ending with regulation of a downstream cellular process, e.g. transcription.

Genes annotated directly (2):
- Nr3c1 (nuclear receptor subfamily 3, group C, member 1): involved in, ISO; IEA
- Nr3c2 (nuclear receptor subfamily 3, group C, member 2): involved in, ISO

Further genes annotated to more specific terms (4):
Ywhah, Ptges3, Jak2, Nedd4

Identifier: GO:0031958
Synonyms: intracellular corticosteroid receptor signaling pathway
Parent terms: is a nuclear receptor-mediated steroid hormone signaling pathway
Child terms with annotated genes: nuclear receptor-mediated mineralocorticoid signaling pathway (1); nuclear receptor-mediated glucocorticoid signaling pathway (4)
